# mmu-miR-7226-3p

Organism: Mus musculus
Source: DIANA-TarBase v9

Targets supported by HITS-CLIP (7):
- Bcas2 (BCAS2 pre-mRNA processing factor)
- Lif (leukemia inhibitory factor)
- Pim1 (Pim1, proto-oncogene, serine/threonine kinase)
- Rbm25 (RNA binding motif protein 25)
- Sdc1 (syndecan 1)
- Ssh2 (slingshot protein phosphatase 2)
- Zfp599 (zinc finger protein 599)
